Ground-glass opacification on pulmonary HRCT
Homo sapiens, DisGeNET, all sources

UMLS: C4476639
Class: Finding

Score 0.1 to 0.3 (14):
- ABCA3 (ATP binding cassette subfamily A member 3)
- DSP (desmoplakin)
- PARN (poly(A)-specific ribonuclease)
- SFTPC (surfactant protein C)
- TERC (telomerase RNA component)
- TERT (telomerase reverse transcriptase)
- FAM13A (family with sequence similarity 13 member A)
- ATP11A (ATPase phospholipid transporting 11A)
- RTEL1 (regulator of telomere elongation helicase 1)
- STN1 (STN1 subunit of CST complex)
- DPP9 (dipeptidyl peptidase 9)
- SFTPA1 (surfactant protein A1)
- MUC5B (mucin 5B, oligomeric mucus/gel-forming)
- SFTPA2 (surfactant protein A2)
